Dementia due to Alzheimer's disease (disorder)
Homo sapiens, DisGeNET, all sources

UMLS: C3665464
Class: Mental or Behavioral Dysfunction

Score below 0.1, mostly text-mined (35):
APOE APP CSF2 LAMC2 NOS3 SERPINA3 ACHE ACTG1 ACTG2 BCHE CP ACE ESR1 IL6 MAPT MTR NEFL PSEN1 ALDH18A1 SRF TRBV20OR9-2 TNF TFEB CDR3 FHL5
CLOCK ACOT7 SMUG1 BACE1 MYOCD NANOS3 MCIDAS ACTBL2 POTEKP POTEM
